immunodeficiency 102
Mus musculus, Alliance of Genome Resources disease annotations

A T cell and NK cell immunodeficiency that is characterized by the onset of recurrent sinopulmonary, mucosal, and other infections in early childhood, usually accompanied by refractory autoimmune cytopenias and that has material basis in hemizygous mutation in the SASH3 gene on chromosome Xq26.

Identifier: DOID:0061072
Synonyms: IMD102
Parent terms: is a X-linked recessive disease; is a T cell and NK cell immunodeficiency
Evidence codes: IEA electronic annotation

Associated genes (1):
- Sash3 (SAM and SH3 domain containing 3): implicated via orthology, IEA based on SASH3 (Hsa)
